# 483-60-3 TTD 00001059

Organism: Homo sapiens
Source: Enrichr library DSigDB
Set type: genes related to a drug: targets, kinase assay hits, perturbation signatures and literature links
Resource: http://tanlab.ucdenver.edu/DSigDB/DSigDBv1.0/

Genes (12):
PPARG, IMPDH2, CYP1A2, AR, SMN1, MDM2, TDP1, STK33, SMN2, HSD17B10, ESR1, MDM4
